Organism: Homo sapiens
Source: ChEA3 tissue library, lung
Content: genes co-expressed with the factor in samples of this tissue

Co-expressed genes (300):
DAZ1, DAZ4, DAZ2, KCNA1, NGB, ELAVL2, BHLHE22, CARTPT, RPRML, INSM1, CABP7, SH3GL2, UNC5A, ADAM11, KLHL14, SP7, CAMKV, CHRNA3, PPFIA2, TRIM9, LY6H, TUBA3C, MAP1B, DCX, BTBD17,
CARMIL3, ATP2B3, ZDHHC22, RP11-408E5.4, WFIKKN2, ATP1A3, XKR7, NPTXR, NRTN, PHF21B, STMN2, FOXG1, KIF26A, RP11-483E23.4, SLC17A6, IPO8, PPM1E, RNF182, RXRG, DRD2, PCBP4, SPANXN2, IGFBPL1, OLFM3, PAGE1,
QRFPR, FOXN4, GRIA2, VWA5B2, SHD, SYP, RHBDL3, ITGA7, NKAIN1, KLHDC8A, SCG3, C1QL1, COCH, PGBD4P6, PPP1R17, MPPED1, CHODL, GDAP1L1, GPRIN1, SLC8A2, NELL1, SP8, UNC13A, CDK5R2, CKB,
HEY2, RP11-402P6.9, NHLH2, CITED1, HOXA10-HOXA9, MEST, GAP43, TARDBPP2, DACT1, EIF4E1B, ELAVL4, KCNC1, ARHGAP36, SOWAHA, RP11-345F18.1, KIF5C, MAPK8IP2, DDX11, ZBTB18, TMEM74, OR9K1P, SCRT1, ENC1, EBF3, KRT9,
CKMT1B, KCNH3, FOXO6, LMAN1L, HES6, PCDH8, RP11-235G24.2, ACTL6B, PHYHIPL, AMPH, RNF112, ZIC2, ADAM22, FBLL1, ANK2, SCG2, KCNQ2, CHRNA1, LMO1, SEMA5B, MEP1B, KCNH8, CHRM4, SERPINI1, JPH4,
MAPK8IP1, CBFA2T2, CNTFR, CAPRIN2, MYOD1, ARPP21, SNCB, INHBE, CCDC177, KCNJ4, TMEM121B, SYNGR4, LRRN2, TLCD3B, REC8, FAM222A, INPPL1, GREB1L, DISP3, RGS8, NR2F1, LHFPL4, AC004006.2, SINHCAF, HAPLN4,
CRHR2, RP11-844P9.2, NHLH1, IGSF11, KLHL40, DLL3, BRSK2, SSTR2, SAP18P2, BCL7A, RIMS4, BARHL1, TMEM63C, NTN3, MRAP2, CCDC92B, C14orf132, NCS1, RP11-222O23.1, MAPT, FTLP16, CRABP1, TMEM198, RBMY1B, C1QL4,
DCC, CELSR2, LHX3, SLCO5A1, SCGB1D2, HTR1A, PAX4, SCAMP5, HEPACAM2, CUZD1, LRFN2, SOD1P3, TTYH2, MTCL3, KCND2, SEPTIN3, CHRND, BSN, ACTN3, PEG3, INSRR, UNC79, RALYL, CRMP1, TMEM132E,
STXBP5L, RP11-402P6.15, RBMY2AP, BEX1, MYO5B, KNOP1P5, APBA2, CPLX1, SPOCK3, EYA2, KCTD16, SYN1, SEZ6L, SNCAIP, BECN2, MEGF11, ADGRL1, DPY19L2, SNTB1, RP11-382H24.2, PRIMA1, ASIC1, CNIH2, RBMY2CP, RBMY2DP,
SYTL5, GKAP1, GRM4, NCAM1, CTNND2, NEUROD6, RCOR2, CDK5R1, NALF2, PGBD5, MYCN, FAM181B, CDKN2C, IGLVIVOR22-1, ROBO1, UNC5B, CDH12, CRACD, TUBA1A, NCAN, PCDH9, CLTCL1, AC007919.18, EMX1, HOXA10,
MDGA1, FBXL16, NLGN1, CHRNB2, ANKRD13B, GPR142, GAPDHP50, SNAI1P1, NCAM2, GNAO1, OLFM1, TCF24, CSPG4P4Y, H2AP, NEUROG2, GABRB2, LACTBL1, ADGRB2, SULT4A1, TMEM151A, FOXD4L4, CACNA2D1, SYT7, CKMT1A, CBLN1,
SATL1, CELF3, ZIC5, PAQR4, MAST1, SSBP3, SNAP91, MYO3A, SHOX2, CCDC188, CA10, DBN1, RP3-422G23.4, FNDC5, CACNA1B, RASL11B, DTNA, UBE2SP2, ATOH8, DYNC1I1, SLIT1, PDZD4, BRSK1, SCGN, CAMK2N2

Transcription factor: NEUROD4 (neuronal differentiation 4)
